Transcription factor: Tbx18 (T-box18)
Species: Mus musculus
Database: TFLink, small-scale evidence

Targets (1):
- Snai2 (snail family zinc finger 2): inferred by curator [TRRUST]; PMID 23469079, 29087512
